Organism: Homo sapiens
Source: Probes & Drugs

Targets (5):
- AURKB (aurora kinase B): inhibitor; biochemical pActivity 5.87
- EIF2AK1 (eukaryotic translation initiation factor 2 alpha kinase 1): inhibitor; biochemical pActivity 5.98
- EIF2AK3 (eukaryotic translation initiation factor 2 alpha kinase 3): biochemical pActivity 9.3
- STK3 (serine/threonine kinase 3): inhibitor; biochemical pActivity 5.82
- STK4 (serine/threonine kinase 4): inhibitor; biochemical pActivity 6.02

Compound: GSK2608899A
